# urinary system disease

Organism: Mus musculus
Source: Rat Genome Database disease ontology annotations
Further genes annotated only to more specific terms: 9337
Evidence codes: IAGP association of genotype and phenotype; ISO sequence orthology

A disease of anatomical entity that is located in kidney, ureter, bladder and urethra.

Genes annotated directly (4):
- Bmp4 (bone morphogenetic protein 4): IAGP from MouseDO
- Foxp1 (forkhead box P1): ISO from ClinVar PMID:28492532
- Lzts2 (leucine zipper, putative tumor suppressor 2): IAGP from MouseDO
- Npc1 (NPC intracellular cholesterol transporter 1): ISO from ClinVar PMID:10521290

Genes annotated directly: ISO from ClinVar (4):
Stxbp1, Lrp5, Scn2a, Chd1l

Identifier: DOID:18
Synonyms: ABNORMALITY OF THE URINARY SYSTEM; non-neoplastic urinary tract disease; urinary system disorder; urinary tract disease; urological disease; urological diseases
Parent terms: is a Urogenital Diseases
Child terms with annotated genes: urofacial syndrome (2); autosomal recessive cutis laxa type IC (1); urolithiasis (78); urinary tract infection (17); congenital anomalies of kidney and urinary tract syndrome with or without hearing loss, abnormal ears, or developmental delay (2); bacteriuria (1); ureteral disease (208); pyuria (1); bladder disease (4848); urinary system cancer (8680); urinary tract obstruction (215); kidney disease (7284); urinary system benign neoplasm (5); urethral disease (56); Urination Disorders (451)
